Organism: Mus musculus
Source: miEAA, miRTarBase mature

microRNAs (11):
mmu-miR-181a-5p, mmu-miR-3076-5p, mmu-miR-335-3p, mmu-miR-466d-5p, mmu-miR-466i-5p, mmu-miR-466k, mmu-miR-466l-5p, mmu-miR-493-3p, mmu-miR-669b-5p, mmu-miR-7b-5p, mmu-miR-9-5p

microRNA set: Sfrp1
